Transcription factor: Sfpq (splicing factor proline/glutamine rich (polypyrimidine tract binding protein associated))
Species: Mus musculus
Database: TFLink, small-scale evidence

Targets (1):
- Cyp11a1 (cytochrome P450, family 11, subfamily a, polypeptide 1): inferred by curator [TRRUST]; PMID 29087512, 20371701
